Organism: Homo sapiens
Source: miEAA, miRPathDB Reactome mature

microRNAs (12):
- hsa-miR-376a-2-5p
- hsa-miR-652-3p
- hsa-miR-423-3p
- hsa-miR-8067
- hsa-miR-6508-5p
- hsa-miR-125b-5p
- hsa-miR-5007-5p
- hsa-miR-324-5p
- hsa-miR-34a-5p
- hsa-miR-3161
- hsa-miR-635
- hsa-miR-193a-5p

microRNA set: snRNP Assembly
